NCIH1781
Homo sapiens, Harmonizome dataset CCLE Cell Line Gene Mutation Profiles

disease: adenocarcinoma; bronchoalveolar carcinoma (lung primary) (Cell Line Ontology, CLO_0008018)

Set type: cell line
Association: gene-cell line associations by mutation of gene in cell line
Measurement: gene mutation by hybrid capture sequencing

Genes (94):
ADAM17, ADAM28, AKAP12, AKAP9, ALPK2, ALS2, ATR, BAX, CACNB2, CDC7, CDC73, CEP43, CHD1, CLTCL1, CSMD3, CXCL12, DACH1, DYRK1A, ECM1, EDN1, EP300, EPHA5, EPHA6, EPHB1, ERBB2,
FANCM, FGFR3, FLI1, FMO4, FN1, FNBP1, FZD1, GATA2, GRIA3, GUCY2C, HIF1A, HMGA2, HNF1A, HSP90B1, ILK, KDM5A, KMT2C, LCP1, LRP1B, LRP6, MAF, MAML3, MAP3K1, MAP3K14, MLH1,
MLLT3, MSH6, MTUS2, MYLK, NCAM1, NCOA3, NEK3, NFIA, NLRP3, NOTCH4, NPAP1, NR1H2, NTRK3, PAX3, PDGFA, PDZRN4, PGR, PIKFYVE, PLCB2, PREX2, PRKDC, PRKG1, PTEN, PTPN22, RANBP17,
RAPGEF2, RBM15, RBPJ, RECQL4, RPS6KA5, SCYL3, SOS1, STK4, TCF21, TET1, TGFB2, TMEM123, TNFAIP3, TP53, TP63, TRPM6, VEGFC, VPS13B, WRN
